Gene set: TOR signaling WP1489
Species: Caenorhabditis elegans
Database: WormEnrichr library WikiPathways 2018
Set type: genes taking part in a curated pathway

Genes (15):
- aak-2 (5'-AMP-activated protein kinase catalytic subunit alpha-2)
- akt-1 (Serine/threonine-protein kinase akt-1)
- akt-2 (Serine/threonine-protein kinase akt-2)
- daf-15 (Raptor N-terminal CASPase-like domain-containing protein)
- hif-1 (Hypoxia-inducible factor 1;PAS domain-containing protein)
- let-363 (Target of rapamycin homolog)
- mlst-8 (Target of rapamycin complex subunit lst8)
- par-4 (Serine/threonine-protein kinase par-4)
- rheb-1 (GTP-binding protein Rheb homolog 1)
- rict-1 (RICTOR_N domain-containing protein;Rapamycin-insensitive companion of mTOR domain-containing protein)
- rps-6 (Small ribosomal subunit protein eS6)
- rsks-1 (Ribosomal protein S6 kinase beta)
- sgk-1 (Serine/threonine-protein kinase sgk-1)
- sinh-1 (Stress-activated map kinase-interacting protein 1 homolog)
- unc-51 (Serine/threonine-protein kinase unc-51)
